ZNF160 (zinc finger protein 160)
Homo sapiens, ChEA3 tissue library, innate immunity

Content: genes co-expressed with the factor in samples of this tissue

Co-expressed genes (300):
KDM3A, EGLN1, ZNF292, DHX40, PCNX4, CEP290, OGA, NSD3, FBXO11, RSBN1, FNBP1L, RUFY3, ZNF606, ZNF354C, MSL1, SENP2, ARHGAP21, P4HA1, SCRN1, ZFP90, USP47, FER, ABI2, ANKRD50, ZKSCAN1,
SCAMP1, ATRX, TTC3, KIF3A, PGAP1, MBOAT2, TRIM2, GAB1, MYEF2, KIF21A, QKI, STOX2, MAGI3, FZD3, AKT3, TCAF1, CTNND2, MYH10, PNMA2, SPTBN1, AFDN, TP53BP1, GRIA3, BNIP3, MCC,
SEPTIN7, ZNF608, ZNF711, ADGRB3, NOS1AP, RFX3, RP3-403A15.5, MPDZ, SMARCC2, ZNF558, ZNF532, DACH1, PAX3, DZIP1, RABGAP1, SOX9, ST8SIA1, BOD1L1, WNK3, TMEM178B, CLASP1, CASK, MAP2, NBEA, TMEFF1,
FGF11, PPFIA2, KIF5C, FAT3, DYNC1H1, GOLGA2P10, SPAST, MAGI1, PPP1R9A, DCLK1, MAP1B, TMEM47, LRP2, B3GALNT1, KCTD3, CDH2, CASD1, SMARCA1, ZBTB18, GSK3B, ATAD1, ANK2, FIGN, ADGRL2, MAPK10,
MAP6, CBX1, YES1, KIF1B, NMNAT2, ASXL3, PPP1R3C, APP, ZFHX4, DENND2A, ROBO1, VANGL2, KIAA1549L, PDZRN3, SCHIP1, PEG3, NINL, PFN2, CECR2, RP11-382A20.3, NFIA, ERBB4, RSF1, TNKS, GPRASP1,
ZIC1, ZFP28, ZNF536, LRRC4C, TJP1, RUNX1T1, USP22, SEMA6A, ENAH, CDC42BPA, DZIP3, TENM3, KLF12, MAP9, GRIA4, GOLGA6L9, GPM6B, DYNC1LI2, MORN4, NAP1L1, EPB41L4B, SCN3A, RCN1, SLC35F1, ROBO2,
CNTN4, KIAA0408, SDK1, PDE3A, MN1, ARK2C, SOX11, PARD3B, PTPRD, PCDHGB7, HTATSF1, KIAA1549, DDAH1, ZIC3, SGCB, PJA2, PCDHA6, GLI3, NUDT3, WNT3, HMGN1, RCOR2, TMEM132C, IRX2, NR3C2,
CNN3, RFX4, MATR3, PAK3, POU3F4, TUBB2B, CSRNP3, LRRC7, SLC12A2, RBFOX2, COL4A5, ADGRL3, DCX, MEGF10, RALGPS1, NEO1, CRB2, LRCH2, KIFAP3, CHL1, FAM171A1, DCLK2, NCKAP1, HLTF, PPFIA4,
CXADR, SOX4, RCN2, GRIA1, AKAP6, ZNF334, IGSF3, KAZN, VGLL3, JAM2, ZEB1, WASF3, FIBIN, MID1, PCDH7, KIF5A, CFDP1, TRIM9, DENND5B, FRRS1L, TOX3, PREX2, SOX1, PTPN21, FLRT3,
WNT7A, NTRK2, DPP10, CCDC102B, CACNA2D1, NOVA2, NOL4, SORBS1, ZNF260, PGAP4, PLCB1, KATNAL1, LSM14A, NAPB, SCRN3, CDKN1B, NPAS3, POU3F2, IFT38, PRKAB2, LIFR, CRISPLD1, NADK2, ZIC5, UBE3A,
COL1A2, RAB3C, GPR161, DLG5, ELAVL2, KLF7, IL17RD, FEZ1, POU3F3, NOVA1, SCN2A, ELMOD1, SNAP91, FAM171B, SRGAP3, DLG2, AGAP1, CACHD1, DDX6, LIMCH1, PCDHB2, CASTOR3P, SLAIN1, ZIC2, DACT1,
ANKRD26, CLVS2, CEP250, SYT11, PAM, MXI1, MTX3, NAP1L3, NRG3, PCDHB10, ZNF512, NUCKS1, ENO2, AUTS2, ZFYVE9, TMCC1, NCAM2, CLCN3, NEUROD6, NRCAM, ACBD5, TENM2, PTPRG, PYGO1, DAB1
